chromatin silencing complex
Homo sapiens, Harmonizome dataset COMPARTMENTS Curated Protein Localization Evidence Scores

Any protein complex that mediates changes in chromatin structure that result in transcriptional silencing. (Gene Ontology, GO_0005677)

Set type: cellular component
Association: protein-cellular component associations by integrating evidence from manual literature curation
Measurement: association by literature curation

Genes (7):
RRP8 SIRT2 SIRT1 SUV39H1 BAHD1 BAZ2A SMARCA5
